Set: Carcinoma, Pancreatic Ductal
Species: Homo sapiens
Database: Harmonizome dataset CTD Gene-Disease Associations
Link: http://ctdbase.org/detail.go?type=disease&acc=MESH:D021441
Set type: disease
Association: gene-disease associations by manual literature curation
Measurement: association by literature curation

Genes (20):
HES1, JAG1, NFE2L2, AGTR1, NDRG1, DTX4, DTX1, CDKN2A, HEY2, JAG2, VEGFA, NOTCH4, NOTCH1, NOTCH3, ARG2, KRAS, HSPA1B, HSPA1A, MSLN, HEY1
